GOMF_LIPID_SENSOR_ACTIVITY
Homo sapiens, MSigDB 2026.2.Hs, GO molecular function

lipid sensor activity

Exact source: GO:0106254

Members (6):
RILP DCTN1 GLTP RAB7A OSBPL1A SLC38A9
